Organism: Homo sapiens
Source: Gene Ontology annotations
Aspect: molecular function
Evidence codes: IBA biological aspect of ancestor; IC inferred by curator; IEA electronic annotation; IPI physical interaction; ISS sequence or structural similarity

Genes annotated directly (3):
- LRP1 (LDL receptor related protein 1): enables, IC PMID:18635818
- RELN (reelin): enables, IEA; IBA; ISS PMID:10571240
- APOA5 (apolipoprotein A5): enables, IPI with UniProtKB:P98165 PMID:18635818; IPI with LRP1 PMID:18635818

Further genes annotated to more specific terms (28):
APOC3, LANCL1, CLTC, SNX17, APP, AP2M1, LDLRAP1, APOB, LRPAP1, DNAJA1, MESD, APOA1, DKK1, DAB2, APBB1, ANKRA2, APBB3, AP2A1, SYT1, PICALM, HSPG2, CRP, CLU, HSP90B1, APOA2,
PCSK9, APOE, SACS

GO term: lipoprotein particle receptor binding
Binding to a lipoprotein particle receptor.
Identifier: GO:0070325
Parent terms: is a signaling receptor binding
Child terms with annotated genes: low-density lipoprotein particle receptor binding (26); very-low-density lipoprotein particle receptor binding (4); high-density lipoprotein particle receptor binding (3)
